Organism: Rattus norvegicus
Source: Gene Ontology annotations
Aspect: biological process
Evidence codes: IMP mutant phenotype

Genes annotated directly (1):
- Arpc5 (actin related protein 2/3 complex, subunit 5): involved in, IMP PMID:21281821

Further genes annotated to more specific terms (33):
Akap9 Aspm Aurka Bicd2 Ccdc141 Cep83 Dlg1 Dync1li2 Ezr Fhod1 Get4 Gpsm2 Ift20 Ints13 Kif5b Misp Nde1 Ndel1 Nin Nubp1 Pafah1b1 Pard3 Pkhd1 Plxna2 Ranbp2
Sema6a Spout1 Sun1 Sun2 Syne1 Syne2 Tbccd1 Tmem201

GO term: microtubule organizing center localization
Any process in which the microtubule organizing center is transported to, and/or maintained in, a specific location within the cell.
Identifier: GO:0061842
Synonyms: MTOC localization
Parent terms: is a cellular process; is a localization
Child terms with annotated genes: centrosome localization (33)
